Set: GOBP_POSITIVE_REGULATION_OF_CATALYTIC_ACTIVITY
Species: Homo sapiens
Database: MSigDB 2026.2.Hs, GO biological process
Description: positive regulation of catalytic activity
Exact source: GO:0043085

Members (283):
STOX1, POLG2, MMUT, ELANE, CACUL1, ECT2, TRAF4, RAP1A, AKT1, SEMA4D, SESN2, USP6NL, ASAP3, BCAS3, TENM1, ESR1, SNX18, RANGAP1, SNX9, CDKN1A, FGFR1, DOCK11, RALGAPA2, FGFR2, BCAR3,
CDC14B, ADCY8, RASGRP2, STRADA, MAGEC2, ODAM, CHP2, DSCC1, FXN, RAB11FIP2, PRKAR1A, TANK, TAOK3, LTBR, EEF1A2, S100A12, PLIN5, RHOC, TIGAR, P2RY11, CAP2, S100A10, MTMR9, DYNAP, FLT3,
BMI1, CHTF8, MTOR, ARRDC4, SASH1, APC2, CIMAP3, LTA, FGFR3, EDNRA, SRGAP2, MMD2, LCP2, CALCA, CIB1, SYDE2, CSF1R, RGS10, FGFR4, RIPK1, IGF1, CHRNA7, SCRIB, EZH2, UBE2C,
EVI5, NDEL1, MRNIP, RAPGEF2, MAPK3, LTB, DSTYK, RALBP1, FGF18, PRLR, LAT, MAP3K4, DOK7, TMIGD3, ITGB1, TNFRSF10B, PTPRC, AZIN2, ADIPOQ, AGAP2, TNFRSF1B, HNRNPU, RALGAPB, TBC1D7, GIPR,
BCR, TBC1D20, PHACTR4, JAK2, ADORA2B, JTB, RGS16, RHOG, RGS8, ALS2, RFC2, RASGRP1, TOM1L1, RFC5, SIPA1L1, CDC20, PNLIP, SETMAR, PIK3R6, CCDC88A, RIC1, TRAF2, ABR, TNFSF15, CR1,
ZC3H15, MID1IP1, FGF1, PSMD10, RGP1, PILRB, MAP3K7, PPIA, XRCC4, LILRA5, GCH1, CRHR1, UBE2S, DOCK8, NEK10, USP17L2, GUCA1A, DOCK10, CCNY, ADORA3, TNFRSF10A, ARHGAP11A, EREG, RAPGEF1, VSIR,
RIPK3, MAPK14, SYAP1, ETAA1, PRKAR1B, DIPK2A, PLXNB1, CACNA1C, PRKAR2A, FLT1, MAP2K1, PRELID1, PIK3R5, RPS2, HMGA2, CREB3, ADCYAP1, SYDE1, WNT5A, SEMG1, KIF14, SIRT3, PRTN3, MAP2K2, RALGAPA1,
SGSM3, TLR3, NHEJ1, NET1, GAS6, MAPK8, PLSCR1, THY1, MST1R, RGS1, ARAP1, SH3BP1, GNAS, EVI5L, ACR, PABPN1, PSENEN, TAB2, TPX2, STIM1, ZFP91, GUCA1ANB-GUCA1A, MAGEA2, PIBF1, CRIPTO,
ZNF16, TBC1D30, BMP2, MMD, CORO1C, RACK1, COPS8, ARHGEF16, B3GAT3, LEP, SEMG2, GRN, PIK3CG, ABI1, CAP1, MTSS2, RASSF2, RFC4, ERBB2, NEDD9, IP6K2, TLR6, SIRT1, PRKAR2B, IRGM,
UNC119, ITGA6, TBC1D2, RGS7, STX4, CCDC125, CACNA1D, DOCK9, CASS4, CHTOP, STRADB, DAB2IP, RFC3, NF1, CARD10, LMO4, PTK2B, MAP2K3, ANGPT1, FZR1, DRD5, SRCIN1, RHOA, RCN3, FGF2,
MAGEA2B, PDGFB, RGS6, RFK, ARHGAP42, ATPSCKMT, RAP1GAP, AVPR2, ORAI1, SNX13, ARRDC3, PDCD10, PDGFRB, ZNF622, ITGB1BP1, GLP1R, CARD14, TPD52L1, INS, DDR2, STK11, PLA2G5, PRSS22, MT3, SSBP1,
NTRK1, TNFRSF1A, CHTF18, TSC1, RAPGEF3, PIK3CA, RTN4R, NRG1
